Set: DIFFUSE MIDLINE GLIOMA
Species: Homo sapiens
Database: Enrichr library ClinVar 2025
Set type: genes associated with a disease
Resource: https://www.ncbi.nlm.nih.gov/clinvar/

Genes (17):
ARTN, ATM, BRAF, BRCA2, CASP10, CHEK2, EGFR, LZTR1, MEN1, MSH3, MUTYH, PALB2, POLE, RAD51D, SDHA, SMARCA4, VHL
